Organism: Homo sapiens
Source: LncTarD

Targets, other relation (1):
- IL23A (interleukin 23 subunit alpha): Hepatocellular carcinoma, transcriptional regulation, cell proliferation(+); PMID 34869051

Regulator (lncRNA or gene): LINC01152 (long independently transcribed non-coding RNA 1152)
